Organism: Homo sapiens
Source: Harmonizome dataset Guide to Pharmacology Chemical Ligands of Receptors
Set type: ligand (chemical)
Association: receptor-ligand (chemical) associations by expert curation
Measurement: association by literature curation

Genes (2):
- PTGS1 (prostaglandin-endoperoxide synthase 1)
- SLC5A8 (solute carrier family 5 member 8)

Set: fenoprofen
Propanoic acid in which one of the hydrogens at position 2 is substituted by a 3-phenoxyphenyl group. A non-steroidal anti-inflammatory drug, the dihydrate form of the calcium salt is used for the management of mild to moderate pain and for the relief of pain and inflammation associated with disorders such as arthritis. It is pharmacologically similar to aspirin, but causes less gastrointestinal bleeding. (Chemical Entities of Biological Interest Ontology, CHEBI_5004)
Link: http://www.guidetopharmacology.org/GRAC/LigandDisplayForward?ligandId=4820
